Organism: Homo sapiens
Source: Harmonizome dataset GeneRIF Biological Term Annotations
Set type: biological term
Association: gene-biological term associations from literature-supported statements describing functions of genes
Measurement: association by literature curation

Genes (7):
CP, ENO3, CARNS1, CNSN, SLC15A1, CA9, CNDP1

Gene list: carnosine
